GO term: spermatogonial cell division
Species: Rattus norvegicus
Database: Gene Ontology annotations
Description: The mitotic divisions of the primary spermatogonial cell (a primordial male germ cell) to form secondary spermatogonia (primary spermatocytes).
Identifier: GO:0007284
Synonyms: spermatogonium division
Parent terms: is a cell division; part of spermatogenesis
Aspect: biological process
Evidence codes: IEA electronic annotation; ISO sequence orthology

Genes annotated directly (5):
- Ythdf2 (YTH N6-methyladenosine RNA binding protein F2): involved in, IEA; ISO
- Tle6 (TLE family member 6, subcortical maternal complex member): involved in, ISO
- Brip1 (BRCA1 interacting DNA helicase 1): acts upstream of or within, ISO
- Axdnd1 (axonemal dynein light chain domain containing 1): acts upstream of or within, ISO
- Dicer1 (dicer 1 ribonuclease III): acts upstream of or within, ISO
